# Loeys-Dietz syndrome 1

Organism: Xenopus laevis
Source: Alliance of Genome Resources disease annotations
Evidence codes: IEA electronic annotation

A Loeys-Dietz syndrome that has material basis in heterozygous mutation in the TGFBR1 gene on chromosome 9q22.

Associated genes (2):
- tgfbr1.L (transforming growth factor beta receptor I L homeolog): implicated via orthology, IEA based on TGFBR1 (Hsa)
- tgfbr1.S (transforming growth factor beta receptor I S homeolog): implicated via orthology, IEA based on TGFBR1 (Hsa)

Identifier: DOID:0070235
Synonyms: AAT5; familial thoracic aortic aneurysm 5; familial throacic aortic aneurysm 5; Furlong syndrome; LDS1; Loeys-Dietz syndrome, type 2A
Parent terms: is a Loeys-Dietz syndrome; is a thoracic aortic aneurysm
